Organism: Homo sapiens
Source: DisGeNET, all sources
Class: Body Substance

Score 0.3 or more (4):
- ABCG8 (ATP binding cassette subfamily G member 8)
- CCK (cholecystokinin)
- GNAS (GNAS complex locus)
- HMGCR (3-hydroxy-3-methylglutaryl-CoA reductase)

Score 0.1 to 0.3 (29):
- ABCB4 (ATP binding cassette subfamily B member 4)
- ANPEP (alanyl aminopeptidase, membrane)
- LRBA (LPS responsive beige-like anchor protein)
- FUT2 (fucosyltransferase 2 (H blood group))
- GCKR (glucokinase regulator)
- HNF4A (hepatocyte nuclear factor 4 alpha)
- FADS1 (fatty acid desaturase 1)
- ATP8B1 (ATPase phospholipid transporting 8B1)
- SERPINA1 (serpin family A member 1)
- SLC10A2 (solute carrier family 10 member 2)
- SULT2A1 (sulfotransferase family 2A member 1)
- HNF1A (HNF1 homeobox A)
- HNF1B (HNF1 homeobox B)
- TM4SF4 (transmembrane 4 L six family member 4)
- TRAF3 (TNF receptor associated factor 3)
- MLLT10 (MLLT10 histone lysine methyltransferase DOT1L cofactor)
- FADS2 (fatty acid desaturase 2)
- KDELR3 (KDEL endoplasmic reticulum protein retention receptor 3)
- PNKD (PNKD metallo-beta-lactamase domain containing)
- UGT1A10 (UDP glucuronosyltransferase family 1 member A10)
- UGT1A8 (UDP glucuronosyltransferase family 1 member A8)
- UGT1A7 (UDP glucuronosyltransferase family 1 member A7)
- UGT1A6 (UDP glucuronosyltransferase family 1 member A6)
- UGT1A9 (UDP glucuronosyltransferase family 1 member A9)
- TMBIM1 (transmembrane BAX inhibitor motif containing 1)
- TTC39B (tetratricopeptide repeat domain 39B)
- MARCHF8 (membrane associated ring-CH-type finger 8)
- JMJD1C (jumonji domain containing 1C)
- HNF1A-AS1 (HNF1A antisense RNA 1)

Score below 0.1, mostly text-mined (15):
- EGFR (epidermal growth factor receptor)
- LRPAP1 (LDL receptor related protein associated protein 1)
- MUC5AC (mucin 5AC, oligomeric mucus/gel-forming)
- UGT1A1 (UDP glucuronosyltransferase family 1 member A1)
- ADRB3 (adrenoceptor beta 3)
- APOA1 (apolipoprotein A1)
- APOB (apolipoprotein B)
- APOC1 (apolipoprotein C1)
- SCARB1 (scavenger receptor class B member 1)
- CYP7A1 (cytochrome P450 family 7 subfamily A member 1)
- IL1B (interleukin 1 beta)
- IL1RN (interleukin 1 receptor antagonist)
- LEP (leptin)
- TNF (tumor necrosis factor)
- ABCG5 (ATP binding cassette subfamily G member 5)

Disease: Biliary calculi
UMLS: C0242216
